# SEMA3A-Plexin Repulsion Signaling By Inhibiting Integrin Adhesion R-HSA-399955

Organism: Homo sapiens
Source: Enrichr library Reactome 2022
Set type: genes taking part in a curated pathway
Resource: https://reactome.org/download-data

Genes (14):
NRP1, FYN, FARP2, RNASE1, PIP5K1C, FES, PLXNA1, RRAS, RND1, PLXNA2, PLXNA4, TLN1, SEMA3A, PLXNA3
